Spinal stenosis with reduced interpedicular distance
Homo sapiens, Human Phenotype Ontology gene annotations

An abnormal narrowing of the spinal canal related to a reduction in the interpedicular distance (i.e., the distance measured between the pedicles on frontal [coronal] imaging).

Identifier: HP:0005733
Synonyms: Spinal stenosis due to short pedicles
Parent terms: is a Spinal canal stenosis

Genes with this phenotype in their diseases (1):
- FGFR3 (fibroblast growth factor receptor 3): achondroplasia (OMIM:100800)
